microRNA set: AGGAGGC
Species: Rattus norvegicus
Database: miEAA, miRBase Seed family mature

microRNAs (1):
rno-miR-764-3p
